ETOMIDATE
Homo sapiens, Probes & Drugs

Targets (24):
- ABCB11 (ATP binding cassette subfamily B member 11): biochemical pActivity 4.21
- ADRA2B (adrenoceptor alpha 2B): agonist
- CHRNA1 (cholinergic receptor nicotinic alpha 1 subunit): cellular pActivity 4.34
- CHRNB1 (cholinergic receptor nicotinic beta 1 subunit): cellular pActivity 4.34
- CHRND (cholinergic receptor nicotinic delta subunit): cellular pActivity 4.34
- CHRNG (cholinergic receptor nicotinic gamma subunit): cellular pActivity 4.34
- CYP11B1 (cytochrome P450 family 11 subfamily B member 1): cellular pActivity 9.3
- CYP11B2 (cytochrome P450 family 11 subfamily B member 2): cellular pActivity 9.38
- GABRA1 (gamma-aminobutyric acid type A receptor subunit alpha1): biochemical pActivity 5.6
- GABRA2 (gamma-aminobutyric acid type A receptor subunit alpha2): cellular pActivity 5.46
- GABRA3 (gamma-aminobutyric acid type A receptor subunit alpha3): positive allosteric modulator, positive modulator; drug target
- GABRA4 (gamma-aminobutyric acid type A receptor subunit alpha4): positive allosteric modulator, positive modulator; drug target
- GABRA5 (gamma-aminobutyric acid type A receptor subunit alpha5): positive allosteric modulator, positive modulator; drug target
- GABRA6 (gamma-aminobutyric acid type A receptor subunit alpha6): positive allosteric modulator, positive modulator; drug target
- GABRB1 (gamma-aminobutyric acid type A receptor subunit beta1): positive allosteric modulator, positive modulator; drug target
- GABRB2 (gamma-aminobutyric acid type A receptor subunit beta2): biochemical pActivity 5.6
- GABRB3 (gamma-aminobutyric acid type A receptor subunit beta3): positive allosteric modulator, positive modulator; drug target
- GABRD (gamma-aminobutyric acid type A receptor subunit delta): positive allosteric modulator, positive modulator; drug target
- GABRE (gamma-aminobutyric acid type A receptor subunit epsilon): positive allosteric modulator, positive modulator; drug target
- GABRG1 (gamma-aminobutyric acid type A receptor subunit gamma1): positive allosteric modulator, positive modulator; drug target
- GABRG2 (gamma-aminobutyric acid type A receptor subunit gamma2): biochemical pActivity 5.6
- GABRG3 (gamma-aminobutyric acid type A receptor subunit gamma3): positive allosteric modulator, positive modulator; drug target
- GABRP (gamma-aminobutyric acid type A receptor subunit pi): positive allosteric modulator, positive modulator; drug target
- GABRQ (gamma-aminobutyric acid type A receptor subunit theta): positive allosteric modulator, positive modulator; drug target
